ENPROFYLLINE
Homo sapiens, Probes & Drugs

Targets (13):
- NT5E (5'-nucleotidase ecto): inhibitor
- ADORA2A (adenosine A2a receptor): inhibitor; biochemical pActivity 5.14; cellular pActivity 4.09
- PDE4C (phosphodiesterase 4C): biochemical pActivity 4.37
- PDE4D (phosphodiesterase 4D): biochemical pActivity 4.37
- HPGD (15-hydroxyprostaglandin dehydrogenase): biochemical pActivity 5.45
- PDE4B (phosphodiesterase 4B): biochemical pActivity 4.37
- ADORA2B (adenosine A2b receptor): antagonist; biochemical pActivity 5.19; cellular pActivity 5.33
- ADORA3 (adenosine A3 receptor): inhibitor; biochemical pActivity 4.19; cellular pActivity 4.03
- ADORA1 (adenosine A1 receptor): inhibitor; biochemical pActivity 4.36; cellular pActivity 4.38
- HSD17B10 (hydroxysteroid 17-beta dehydrogenase 10): biochemical pActivity 5.2
- BLM (BLM RecQ like helicase): biochemical pActivity 6.7
- PDE4A (phosphodiesterase 4A): biochemical pActivity 4.37
- PDE3A (phosphodiesterase 3A): biochemical pActivity 4.85
